decreased cellular sensitivity to gamma-irradiation
Mus musculus, Mouse Genome Informatics, Mammalian Phenotype annotations of single-gene genotypes

decreased incidence of cell death following exposure to gamma-irradiation

Identifier: MP:0003207
Synonyms: decreased cellular susceptibility to gamma-irradiation; increased cellular resistance to gamma-irradiation; reduced cellular sensitivity to gamma-irradiation
Parent terms: is a decreased cellular sensitivity to ionizing radiation induced cell death

Genes whose perturbation gives this phenotype (19):
- Map2k6 (mitogen-activated protein kinase kinase 6): Map2k6<tm1Flv>/Map2k6<tm1Flv> PMID:12151339
- Trp53 (transformation related protein 53): Trp53<tm1Brd>/Trp53<tm1Brd> PMID:12097646; Trp53<tm1Tyj>/Trp53<tm1Tyj> PMID:15607981; Trp53<tm4Tyj>/Trp53<tm4Tyj> PMID:15343266; 14 more
- Ptpn6 (protein tyrosine phosphatase, non-receptor type 6): Ptpn6<me>/Ptpn6<me> PMID:11145649
- Cycs (cytochrome c, somatic): Cycs<tm1Mak>/Cycs<tm1Mak> PMID:15907471
- Per2 (period circadian clock 2): Per2<tm1Brd>/Per2<tm1Brd> PMID:12372299; Per2<tm1Ccl>/Per2<tm1Ccl> PMID:12372299
- Bbc3 (BCL2 binding component 3): Bbc3<tm1Gpz>/Bbc3<tm1Gpz> PMID:14585359; Bbc3<tm1Ast>/Bbc3<tm1Ast> PMID:14500851
- Gpx1 (glutathione peroxidase 1): Gpx1<tm1Ysh>/Gpx1<tm1Ysh> PMID:10915653
- Hells (helicase, lymphoid specific): Hells<tm1Rarc>/Hells<tm1Rarc> PMID:15105378
- Mdm4 (MDM4 regulator of p53): Mdm4<tm1.1Wahl>/Mdm4<tm1.1Wahl> PMID:19573810
- Hint1 (histidine triad nucleotide binding protein 1): Hint1<tm1Ibw>/Hint1<tm1Ibw> PMID:12810953
- Rad51d (RAD51 paralog D): Rad51d<tm1Jcs>/Rad51d<tm1Jcs> PMID:10705376
- Chek2 (checkpoint kinase 2): Chek2<tm1Mak>/Chek2<tm1Mak> PMID:12192050
- Casp9 (caspase 9): Casp9<tm1Mak>/Casp9<tm1Mak> PMID:9708736
- Cul9 (cullin 9): Cul9<tm1.2Yxi>/Cul9<tm1.2Yxi> PMID:21487039
- Perp (PERP, TP53 apoptosis effector): Perp<tm1Att>/Perp<tm1Att> PMID:14614825
- Dino (damage induced long noncoding RNA): Dino<tm1.1Hyc>/Dino<tm1.1Hyc> PMID:27668660
- Stk38 (serine/threonine kinase 38): Stk38<tm1Hem>/Stk38<tm1Hem> PMID:20551432
- Tnfrsf10b (tumor necrosis factor receptor superfamily, member 10b): Tnfrsf10b<tm1Wsed>/Tnfrsf10b<tm1Wsed> PMID:15713653
- Atm (ataxia telangiectasia mutated): Atm<tm1Pmc>/Atm<tm1Pmc> PMID:12192050
